Organism: Mus musculus
Source: SMPDB, Enrichment Map gene sets
Note: members projected from human orthologs

Genes (21):
Abat Aldh4a1 Cad Cps1 Ears2 Gad1 Gclc Gclm Gfpt1 Gls2 Glud1 Glul Gmps Gnpnat1 Got2 Gpt Gsr Gss Nagk Ppat Qars1

Pathway: 2-Hydroxyglutric Aciduria (D and L Form)
Identifier: SMP0000136
